ZNF571 (zinc finger protein 571)
Homo sapiens, ChEA3 tissue library, endocrine glands

Content: genes co-expressed with the factor in samples of this tissue

Co-expressed genes (299):
USP54, FBXO25, LMO7, KHDRBS2, OR2A9P, PRDM11, WWOX, CCDC85A, BCL2, RGS8, NBPF12, IP6K3, PRDM16, PTPRQ, NUDT3, LRIG1, ARHGAP6, NEBL, PRTG, PRKX, RCAN3, SNX18P3, EPB41L5, HSD17B6, IQCH,
CDON, ATP2C2, GTF2IRD2B, CLUHP3, DNAI4, OR2A1, STARD13, MPPED2, APBB2, SNRK, SLC20A2, TPTE2P5, TRMT9B, AHCYL2, PRKCQ, WDR72, IFT70A, ANKRD18A, FAM231D, ARAP2, RP11-815J4.6, MEI4, GOLGA8M, AC078899.4, C16orf46,
OR2A20P, FAM184A, KCNN3, ZNF140, ELMO1, SNED1, PRICKLE2, DLGAP2, TSHR, LTBP2, PFKFB2, GRHL2, MATN2, RP11-1023L17.1, NR3C2, ADGRA3, TMF1, CARINH, CR392000.1, IFT38, SPECC1L, BBOF1, SLC1A1, ADIRF, LIMD1,
ZNF337, TPTE2P1, OCLN, MAGI1, IRF2BP2, PLEKHH1, LRP8, DDX19B, TAF1, ASXL3, UHRF2P1, TMEM260, KIF27, COL23A1, OR2A7, SDHAP1, RNF144B, RP11-529A4.4, MYO5C, NUPR2, ATXN7L3B, RP11-248C1.3, CSGALNACT1, ZNF518A, PLA2R1,
LMOD1, EPB41L4A, PDXDC1, IFT70B, LRIG3, RP11-526A4.1, TMT1A, SSPN, ZNF736, SASH1, ID4, RP4-631H13.6, SUGT1P3, ASAH1, RP11-353N4.5, CCDC150P1, NTRK2, ZNF22, RP13-726E6.2, FOXE1, ZNF438, BMPR1A, RAB11FIP2, TMEM50B, BNIP3P18,
EEF1DP3, MTURN, KIAA1614, SCUBE3, KCTD16, CFAP44, POLR1HASP, RHOBTB2, ATOSA, PAX8, AGAP9, RP11-504P24.3, HMGB1P35, STOX2, SUGT1, IRS4, SLC30A5, RP11-403F21.4, FGFR2, RP11-392E22.9, CECR7, AKAP13, FGF7, MT1X, RP6-24A23.6,
TMED11P, PRDM2, NFATC3, DRC11, MAL2, SSUH2, SCN3A, RP11-98J23.2, CUBN, GLUL, TRIB1, CNTN4, NPNT, KIZ, ZNF32, TG, AF011889.5, ADGRG3, RP13-33H18.1, AC007326.1, PTPN9, PDXDC2P, RP1-131F15.2, RP11-141C7.2, ZNF154,
SPDYE18, RP11-295P9.13, SLC26A4, IPCEF1, RP11-106M3.2, FHDC1, AC009237.17, AC009238.7, SEMA3D, HOMER1, CDC14B, KIT, TMEM231, GRAMD2B, BMP8B, IYD, MYO9A, CTD-2554C21.2, WSCD2, TRIM2, EPB41L4B, OCA2, LRIG2, AC007875.2, ALG1L2,
DEFB131A, ISM1, PDPR, GFOD3P, OR2A14, MYLIP, BMP7, ST7, TRMT44, SPTLC3, ARMCX4, SMAD9, HIRA, LINC00680, PCBP2, ZNF512, PARP8, TULP4, CFAP70, HAPSTR1, SDC2, ARSD, ADGRD1, GLIS3, RALGAPA2,
TNFRSF11B, SORD, SACK1F, CDR2, IFT140, GOLGA8N, HOMER2, PRR15L, SORD2P, RPS3AP34, MLYCD, KRT89P, CAMK1D, STXBP5L, OLFML2A, CCDC183, ITGA9, SMPDL3B, MYOC, C5orf67, IGSF9B, LRRC37A3, AC097374.2, AGAP5, HSD17B3,
FRAS1, ANKRD20A19P, RP11-250H24.2, C1QTNF7, GUCY2C, YLPM1, BMS1P1, INO80D, GRIN2C, DTWD1, ZCCHC7, HMGN2P28, CYBRD1, RORC, ABHD16A, PARD6G, MT1DP, PEX1, CUL5, CAPN7, CCPG1, SYNE2, ANKRD20A4P, KIAA1671, LIPG,
TNP1, AC241585.1, RP11-123K3.4, TMTC2, KIAA0040, RIMS4, RP11-419C5.2, ZFP62, TDH, RP11-124L9.2, RBBP4P2, RP11-119D9.4, EPHA3, AC092835.2, RYR2, ULK4, NT5C2, FOXO1, IGFBP7, ADD3, PARGP1, ZNF804B, VSIG10, RP11-322E11.6
